PMC3319590-pone.0034447.s016.xls-hEB UP X2 123 geneNames-Unnamed 1
Homo sapiens, Enrichr library Rummagene signatures

Study: PMC3319590
Set type: gene sets mined from supplementary tables of open-access papers
Resource: https://rummagene.com/

Labelled up (124):
- ZDHHC20 (zDHHC palmitoyltransferase 20)
- OSBPL11 (oxysterol binding protein like 11)
- PPP1R9A (protein phosphatase 1 regulatory subunit 9A)
- TULP3 (TUB like protein 3)
- NT5C2 (5'-nucleotidase, cytosolic II)
- BNC1 (basonuclin zinc finger protein 1)
- KIF1B (kinesin family member 1B)
- AGL (amylo-alpha-1,6-glucosidase and 4-alpha-glucanotransferase)
- PTPRN2 (protein tyrosine phosphatase receptor type N2)
- PPP3CB (protein phosphatase 3 catalytic subunit beta)
- GAS2L3 (growth arrest specific 2 like 3)
- CLK2 (CDC like kinase 2)
- SLC35B3 (solute carrier family 35 member B3)
- RPTOR (regulatory associated protein of MTOR complex 1)
- SLC12A6 (solute carrier family 12 member 6)
- TMEM184B (transmembrane protein 184B)
- ALDH1A2 (aldehyde dehydrogenase 1 family member A2)
- PRDM1 (PR/SET domain 1)
- CHRNA3 (cholinergic receptor nicotinic alpha 3 subunit)
- MPDZ (multiple PDZ domain crumbs cell polarity complex component)
- ABCA1 (ATP binding cassette subfamily A member 1)
- MSH2 (mutS homolog 2)
- FGFR2 (fibroblast growth factor receptor 2)
- GATA3 (GATA binding protein 3)
- SLIT2 (slit guidance ligand 2)
- SLC6A9 (solute carrier family 6 member 9)
- ATP2B1 (ATPase plasma membrane Ca2+ transporting 1)
- GOLGA2 (golgin A2)
- TRAPPC2 (trafficking protein particle complex subunit 2)
- CPD (carboxypeptidase D)
- PYGB (glycogen phosphorylase B)
- CLCN6 (Cl-/H+ antiporter 6)
- PFKM (phosphofructokinase, muscle)
- NCALD (neurocalcin delta)
- SYT9 (synaptotagmin 9)
- VPS53 (VPS53 subunit of GARP complex)
- UBE3A (ubiquitin protein ligase E3A)
- ATP1A2 (ATPase Na+/K+ transporting subunit alpha 2)
- EFHC1 (EF-hand domain containing 1)
- ASCC2 (activating signal cointegrator 1 complex subunit 2)
- UNC50 (unc-50 inner nuclear membrane RNA binding protein)
- STXBP1 (syntaxin binding protein 1)
- DIP2C (DIP2 acetate--CoA ligase C (putative))
- COL3A1 (collagen type III alpha 1 chain)
- MOK (MOK protein kinase)
- EXOC6 (exocyst complex component 6)
- IFT172 (intraflagellar transport 172)
- MSI2 (musashi RNA binding protein 2)
- PICALM (phosphatidylinositol binding clathrin assembly protein)
- CNOT6 (CCR4-NOT transcription complex subunit 6)
- SRI (sorcin)
- RECQL5 (RecQ like helicase 5)
- STK32B (serine/threonine kinase 32B)
- FOXK1 (forkhead box K1)
- IFT57 (intraflagellar transport 57)
- NEDD4L (NEDD4 like E3 ubiquitin protein ligase)
- MEIS1 (Meis homeobox 1)
- MAPK8 (mitogen-activated protein kinase 8)
- KIF3B (kinesin family member 3B)
- RAB30 (RAB30, member RAS oncogene family)
- PPP2R3A (protein phosphatase 2 regulatory subunit B''alpha)
- TMEM67 (transmembrane protein 67)
- PRKG1 (protein kinase cGMP-dependent 1)
- TTLL7 (tubulin tyrosine ligase like 7)
- DHX40 (DEAH-box helicase 40)
- GRIK3 (glutamate ionotropic receptor kainate type subunit 3)
- PEDS1 (plasmanylethanolamine desaturase 1)
- NFIL3 (nuclear factor, interleukin 3 regulated)
- ANKRD50 (ankyrin repeat domain 50)
- POGLUT3 (protein O-glucosyltransferase 3)
- UTRN (utrophin)
- HDHD5 (haloacid dehalogenase like hydrolase domain containing 5)
- CAMK2G (calcium/calmodulin dependent protein kinase II gamma)
- TPM1 (tropomyosin 1)
- CACNA1A (calcium voltage-gated channel subunit alpha1 A)
- KCNC3 (potassium voltage-gated channel subfamily C member 3)
- SARDH (sarcosine dehydrogenase)
- MYOF (myoferlin)
- COL17A1 (collagen type XVII alpha 1 chain)
- ZFAND4 (zinc finger AN1-type containing 4)
- CASP7 (caspase 7)
- THRA (thyroid hormone receptor alpha)
- ATP10D (ATPase phospholipid transporting 10D (putative))
- STOM (stomatin)
- PCBP3 (poly(rC) binding protein 3)
- LRRC8B (leucine rich repeat containing 8 VRAC subunit B)
- SPG21 (SPG21 abhydrolase domain containing, maspardin)
- PKD2 (polycystin 2, transient receptor potential cation channel)
- GPHN (gephyrin)
- EPHA7 (EPH receptor A7)
- PPFIA1 (PPFI scaffold protein A1)
- DYNLL1 (dynein light chain LC8-type 1)
- DDHD1 (DDHD domain containing 1)
- RNF19B (ring finger protein 19B)
- STK38 (serine/threonine kinase 38)
- ABI2 (abl interactor 2)
- TRIM37 (tripartite motif containing 37)
- SLK (STE20 like kinase)
- ZNF878 (zinc finger protein 878)
- IFT46 (intraflagellar transport 46)
- SLC39A6 (solute carrier family 39 member 6)
- DNAJB4 (DnaJ heat shock protein family (Hsp40) member B4)
- CAPN6 (calpain 6)
- DNAJC5 (DnaJ heat shock protein family (Hsp40) member C5)
- KCNQ2 (potassium voltage-gated channel subfamily Q member 2)
- PIK3R3 (phosphoinositide-3-kinase regulatory subunit 3)
- PEDS1-UBE2V1 (PEDS1-UBE2V1 readthrough)
- DLG1 (discs large MAGUK scaffold protein 1)
- CDS2 (CDP-diacylglycerol synthase 2)
- CNN3 (calponin 3)
- GLS (glutaminase)
- CTDSPL (CTD small phosphatase like)
- GLB1 (galactosidase beta 1)
- UBE2J2 (ubiquitin conjugating enzyme E2 J2)
- OSBPL9 (oxysterol binding protein like 9)
- DST (dystonin)
- EDEM3 (ER degradation enhancing alpha-mannosidase like protein 3)
- MYO7A (myosin VIIA)
- SLC35B2 (solute carrier family 35 member B2)
- DYRK1A (dual specificity tyrosine phosphorylation regulated kinase 1A)
- ARID3A (AT-rich interaction domain 3A)
- ATP11C (ATPase phospholipid transporting 11C (ATP11C blood group))
- LUC7L (LUC7 like)
- THBS4 (thrombospondin 4)
